# acyltransferase activity, transferring groups other than amino-acyl groups (GO:0016747)

Organism: Homo sapiens
Source: miEAA, GO Annotations indirect mature

microRNAs (1):
- hsa-miR-335-5p
